Gene list: regulation of intracellular transport
Species: Homo sapiens
Database: Harmonizome dataset GO Biological Process Annotations 2025
Description: Any process that modulates the frequency, rate or extent of the directed movement of substances within cells. (Gene Ontology, GO_0032386)
Link: http://amigo.geneontology.org/amigo/term/GO:0032386
Set type: biological process
Association: gene-biological process associations from curated gene annotations
Measurement: association by literature curation

Genes (52):
- AAAS (aladin WD repeat nucleoporin)
- ATP13A2 (ATPase cation transporting 13A2)
- ATP9A (ATPase phospholipid transporting 9A)
- CAPN10 (calpain 10)
- CRYAB (crystallin alpha B)
- DENND10 (DENN domain containing 10)
- DNAJC13 (DnaJ heat shock protein family (Hsp40) member C13)
- DYNC1H1 (dynein cytoplasmic 1 heavy chain 1)
- DYNLT2B (dynein light chain Tctex-type 2B)
- GAS1 (growth arrest specific 1)
- GRIPAP1 (GRIP1 associated protein 1)
- HAP1 (huntingtin associated protein 1)
- INPP5F (inositol polyphosphate-5-phosphatase F)
- LAMP1 (lysosome associated membrane protein 1)
- LOC102724652 (crystallin alpha A2)
- LRRK2 (leucine rich repeat kinase 2)
- MAP2K1 (mitogen-activated protein kinase kinase 1)
- MAP2K2 (mitogen-activated protein kinase kinase 2)
- MAPK1 (mitogen-activated protein kinase 1)
- MAPK3 (mitogen-activated protein kinase 3)
- METAP2 (methionyl aminopeptidase 2)
- MLC1 (modulator of VRAC current 1)
- MX2 (MX dynamin like GTPase 2)
- MYBPC3 (myosin binding protein C3)
- MYLK2 (myosin light chain kinase 2)
- NDEL1 (nudE neurodevelopment protein 1 like 1)
- NEFH (neurofilament heavy chain)
- NUMA1 (nuclear mitotic apparatus protein 1)
- NUP214 (nucleoporin 214)
- PLA2G3 (phospholipase A2 group III)
- PTPN1 (protein tyrosine phosphatase non-receptor type 1)
- RAB11A (RAB11A, member RAS oncogene family)
- RAB11FIP3 (RAB11 family interacting protein 3)
- RAB43 (RAB43, member RAS oncogene family)
- RBM4 (RNA binding motif protein 4)
- REEP5 (receptor accessory protein 5)
- REEP6 (receptor accessory protein 6)
- RINT1 (RAD50 interactor 1)
- RNF103-CHMP3 (RNF103-CHMP3 readthrough)
- RNF139 (ring finger protein 139)
- SCFD1 (sec1 family domain containing 1)
- SEPTIN8 (septin 8)
- SH3TC2 (SH3 domain and tetratricopeptide repeats 2)
- SPAG5 (sperm associated antigen 5)
- SRC (SRC proto-oncogene, non-receptor tyrosine kinase)
- TMEM53 (transmembrane protein 53)
- TMEM97 (transmembrane protein 97)
- TOX4 (TOX high mobility group box family member 4)
- TTC21B (tetratricopeptide repeat domain 21B)
- USP7 (ubiquitin specific peptidase 7)
- WWC1 (WW and C2 domain containing 1)
- YIPF5 (Yip1 domain family member 5)
